Phenotype: normal methylated histone residue binding
Species: Schizosaccharomyces pombe
Database: PomBase single-locus phenotype annotations
Description: A molecular function phenotype in which occurrence of binding by a gene product to a methylated histone residue in a protein is normal (i.e. indistinguishable from wild type). The relevant proteins may include the one encoded by the mutated gene, or may both be encoded by different genes.
Identifier: FYPO:0002356
Parent terms: is a protein-protein interaction phenotype; is a normal molecular function

Genes whose perturbation gives this phenotype (1):
- swi6 (heterochromatin (HP1) family chromodomain protein Swi6): swi6-KR25A (amino_acid_mutation, Not assayed or wild type, Other) PMID:22683269
